GO term: cytosolic tRNA wobble base thiouridylase complex
Species: Caenorhabditis elegans
Database: Gene Ontology annotations
Description: A complex of two proteins involved in the thiolation of uridine 34 (U34) of tRNAs decoding two-family box triplets.
Identifier: GO:0002144
Parent terms: is a intracellular protein-containing complex; is a sulfurtransferase complex
Aspect: cellular component
Evidence codes: IBA biological aspect of ancestor

Genes annotated directly (1):
- tut-1 (Cytoplasmic tRNA 2-thiolation protein 1): part of, IBA
